# intestinal stem cell homeostasis (GO:0036335)

Organism: Drosophila melanogaster
Source: FlyEnrichr library GO Biological Process GeneRIF
Set type: genes linked to the term through PubMed papers that mention both

Genes (13):
TrpA1, park, Pink1, POSH, Nipped-A, mir-bft, nub, hpo, fkh, piwi, CG12744, RyR, 192347
